Organism: Homo sapiens
Source: GeneSigDB
Tissue: Transcription factors
Study organism: Human
Platform: Custom Oligo Array
Source paper: PMID 15489324, TableS21

Genes (1764):
ZIM2, TRERF1, ZNF536, ZNF773, MED15, CHD5, VAX1, ZNF23, ZNF653, NFIA, HOXD13, ATXN2, CHD1L, TRIM3, MFSD12, MID1, TAF4B, ZNF75D, TRIM38, FOXS1, FOXL1, TBPL1, THRA, SCML4, MAFK,
ZNF205, PIAS3, ZNF831, HOXB8, MAF, ZNF263, KLHL21, ZNF83, TP73, ZNF18, BCL3, AFF3, GTF2E1, DEPDC7, ZNF564, OTX2, ZNF682, MEIS2, CHMP3, MED17, GTF2E2, RING1, GTF3C5, SIM1, ZNF785,
EGR4, GTF2IRD2, HIRA, RBPJL, MBD4, ZNF133, CUX1, RBBP9, ZNF24, ZNF300, SP3, NFX1, SCAND3, ZKSCAN5, NR2C2, ZNF480, ERCC2, KMT2A, TFCP2L1, ZNF212, HOXA6, TRIM72, ZNF366, ZNF334, ZNF253,
ZNF589, SOX7, WT1, CHD4, SSX1, MIXL1, LSR, PRDM13, ZNF461, CASK, ENTREP3, TRIM66, HIC1, GATA6, HEY1, ZNF649, PAX2, LEF1, TFAP2B, ZBTB4, ZBTB6, ZNF432, CITED2, ZNF513, PROP1,
ZNF155, TAF11, POU3F2, TFAM, NKX1-1, PRICKLE3, ZNF454, SSX9P, RAX2, ZNF671, CEBPG, ZFR, SUB1, CTCF, MED7, ZNF592, OVOL1, ZNF777, SOX8, MIR9-1HG, RFX2, TBX3, MBD1, IVNS1ABP, STAT5B,
DMRTC1, VSX1, RXRG, LZTS1, ZNF426, ATRX, PFDN5, LBX1, MYB, KDM5A, NKX6-2, TBXT, GLI4, POU4F2, ZNF230, ZFP2, SMARCA5, SOX11, LAS1L, AD000671.1, ZNF597, ZBTB45, TMF1, PRR7, BLOC1S1,
E2F1, GTF3C3, ZAR1, NANOG, NR2F1, ZFPM2, TBX2, KLF2, IRF6, MXD4, RTRAF, NACC1, GCM2, DIDO1, RNF4, ZNF93, PREB, ZNF577, MTF2, TRIM8, JADE1, TMEM121B, ZNF324, PRDM10, IRX6,
NPAS1, ZFX, ILF3, KAT5, SP2, LMO3, SNAPC5, ZNF670, TCF19, AL603926.3, ETV6, MYBL1, NMI, GTF2H4, ZNF614, KLHL25, HOXB4, SOX1, CTCFL, TRIM33, TEAD1, BNC2, CREM, LMO1, TFDP1,
RCOR3, POU3F3, TONSL, PLRG1, RNF114, TRIM35, MSC, PHF21A, TP63, HIF3A, BTBD2, ZNF862, HMGXB3, ZNF3, ZNF630, ZFHX3, KDM5B, ZNF79, ZDHHC1, GSX2, DLX4, ZFP28, ZBTB2, ESRRG, TRIOBP,
CNBP, SOX15, KLHL42, ZBTB46, FOXA3, SETD4, SPEN, ZNF146, ZNF689, TBX19, DMRTA1, SMARCE1, CIRSR, SETD1B, ZNF302, AC003682.1, CSRP3, CNOT4, ZNF419, COPS2, NR1I3, HOXC13, SUPT3H, ZNF415, ZNF225,
ZNF329, USF2, MYCN, NR1I2, TLX2, ZNF485, TFB2M, ZNF35, CAND1, EPAS1, EGLN2, HMGB2, NR1H2, CBX1, ZNF226, TMEM175, SMAD2, GLI2, HOXA13, GRHL3, ZNF114, SMAD5, ZFP36L2, ARX, ZYX,
TCF7L1, SNAI3, BARHL2, CLOCK, LHX9, RORA, SMARCA4, ZNF410, BAZ1A, PRDM2, SOX10, NFKB2, ATMIN, METTL3, GBX1, KAT6A, CHD6, KLHL14, SLC25A40, DLX2, ZSCAN5A, TAF1A, SMARCA1, RBPJ, ZSCAN4,
MYF5, ZNF675, HEXIM1, SOX6, DENND4A, DR1, GRHL2, ZIC5, ZBTB26, FOXO1, UBTF, TAF5, FEZF2, TRIM49, TRIM31, FOXE3, ERCC6, RBL2, HOXC4, ZNF165, PATZ1, HOXD1, SMAD6, TLX1, SRF,
MESP1, ZNF44, ENO1, TRIM21, LMO4, HOXD4, POU3F4, TBX10, ZNF528, BHLHE22, ZNF266, FOXD1, ZSCAN25, MID2, NFYC, RFX5, ZNF117, PAX1, POU3F1, ZBTB43, TRIM26, JADE3, GABPB1, ZNF33B, CNOT3,
HIVEP1, GTF2A1L, ZNF623, AL603926.1, SALL3, GSC2, KDM3B, BNC1, ERMP1, JARID2, GTF3C2, SAFB, HSFX1, ZFHX2, SHOX2, ID4, CREB3L1, HMGA2, ZNF197, PAXIP1, SUPT16H, ZNF254, BCL6, EN2, SIAH1,
SNAI2, KDM5D, ATF7, ARID3B, KAT7, RXRA, SALL4, ZNF695, TNRC6A, RFPL3, ZNF142, GCM1, LYL1, SOX4, ZNF677, ZNF852, RFXANK, LDB2, RIMS3, ADPGK, ZIM3, MORF4L2, ARFGAP2, TRIM65, SCRT2,
CBX4, TRIM29, NFRKB, ANP32A, SATB2, HCFC2, MYOG, MBNL2, FOXD3, CREB1, ZNF317, ZMYM5, CREB3, ZNF331, NR3C2, KLHL36, TCEAL1, ZFP42, HES7, PPARG, MYT1L, ZNF17, FIZ1, ZNF219, TAF6L,
HOXB5, HDAC1, GTF2A1, NR1H4, EGLN1, XBP1, ZNF560, BRPF3, ZNF333, ZNF423, RNF103, HOXD8, SPIB, KDM4B, EP400, CDX2, ZKSCAN4, REL, ZFP3, IRF8, ELK3, MYT1, ZNF771, TCF15, ZNF22,
OTX1, KLF16, TRIP4, TRIM68, TBX5, MXI1, NCOA3, ZNF746, AATF, SRY, CITED1, CASZ1, ZNF708, FOXP1, TRIM48, TADA3, ATOH7, ZNF646, HOXC9, ZBTB49, EGR3, PER1, ZBTB1, ZNF687, NFYA,
IKZF2, AEBP2, IFT172, ZXDB, POU4F3, ZNF557, LDB1, ABT1, HOXA3, RARG, SREBF1, CDX4, ZNF526, AHRR, ZNF808, PRRX2, DUX4L2, CREB5, REV3L, NEUROG1, TAF12, PAX8, ZNF394, PLAG1, TRIM24,
IRF5, SAP30BP, INSM1, KLF15, ZIC2, CHD3, NCS1, SMAD3, ZSCAN26, DMTF1, ZNF273, ZKSCAN7, MIS18BP1, RORC, ILF2, HOXB1, SCAND2P, ZNF556, SETDB1, RNF2, ZNF445, ZBTB11, HIVEP2, SUPT4H1, BARHL1,
KDM4D, ZMYM3, CIAO1, TCFL5, MORF4L1, ZNF827, GLIS1, KLF13, NFE2L3, ZNF304, ARID1A, EMX1, NFKBIB, SERTAD2, FOXA2, TCF3, EME2, ZNF214, ZNF30, EED, ULK2, SMAD1, ETV5, ZRANB2, ZNF223,
NKX6-3, NEUROD4, E2F5, MAPK8IP1, ECD, JUND, TFB1M, TRIM6, ETS1, MEIS3, SALL2, TBX22, IGHMBP2, TRIM14, MED12, ALX4, ZNF684, TFAP2C, ZMYND11, MECP2, NAB2, TSHZ1, RNF135, HOXB3, DMRTC2,
HOXC5, TGIF1, RIN3, ZNF713, NEUROD1, TOX, ZNF271P, AC005324.8-001, PITX2, ZNF189, EBF4, ZNF43, BCLAF1, LHX8, ZNF683, BAZ2A, AC022415.5, SNAPC1, BCL11B, KLF3, DPF3, HIC2, TUB, ZNF544, EP300,
NUFIP2, NFE2L2, TSC22D3, HSF1, ZNF514, RLF, ELF2, ZSCAN18, UTF1, MPRIP, PPARA, TCF7L2, HSF2, HMX1, FOXK2, ELK1, ZNF473, ZNF148, ZNF250, ZBTB10, DLX5, ZNF574, DMRTB1, ZNF575, ZNF233,
JMJD1C, SMARCAD1, AR, GTF3C1, SCML2, TECPR1, HOXC6, SIX3, NKX2-2, IRF1, NFIC, ARID1B, NR1D2, MED24, ATF3, ZNF395, PRDM5, TRIP13, KLF12, EGR2, FOSL1, MXD3, INSM2, PRRX1, ATN1,
SMYD5, KLHL13, TRIM41, NKX2-4, TTLL4, IRF3, KLHL40, SOX13, SMARCB1, ZNF791, MED23, FLI1, GTF2IRD1, CNPY3, TCF7, KLHL4, OTUD7B, GFI1, CBX5, FOXQ1, RELB, SMAD9, ZNF32, ZNF566, CBFA2T3,
ZNF491, ZNF256, VENTX, VDR, NFATC4, HIF1A, PRDM16, OVOL2, TAF1B, HOXA11, SRA1, IKZF5, ZFP91, NRL, PACS2, ZXDC, TGFB1I1, TRIM28, PHF3, FOXF1, GATA1, HOXB9, ZNF490, NR3C1, ASH2L,
ZEB2, PLAGL2, CREB3L2, ZKSCAN8, ZBTB7B, BTBD1, NR0B2, PRDM14, ZFAND6, TEAD4, CCT4, TAF10, ZNF626, ZNF347, RNF13, IKZF1, NFE2L1, RXRB, TRIM62, LDOC1, CCDC88B, CRIP2, DDIT3, RB1, TCF4,
ZNF19, MYCLP1, PIAS1, NRIP1, ZFAND3, LRRC14, ATP2B3, PRDM4, SRCAP, DLX3, ZNF274, ASCL2, PROX1, BMI1, ZNF486, ZNF562, SOX5, MEF2D, YBX3, FUBP1, ZBTB37, FOXD2, ZNF136, TSHZ3, CREG1,
ZNF354A, HNF1A, DMRT2, PPARGC1A, SUPT6H, SPI1, TBX6, BANP, PTTG1IP, ZNF257, ZFPL1, KLHL41, FOXN4, TIMELESS, KCNIP1, GLIS2, L3MBTL3, ZIC3, GTF2B, ZNF567, TRIM4, BTBD6, ATF6, ZNF48, GTF2F2,
CDH6, AKAP9, ZBTB16, FOXH1, ZNF213, CIITA, YBX2, CTNNB1, MED6, HOXA1, DMBX1, ZNF766, SOX14, RBBP5, ZNF547, ZNF350, ZHX3, CROCC, DMRTA2, SOX30, IRX5, E2F2, FOXJ1, GATA5, PAX7,
FOXN1, CEBPE, ZNF285, FOXC2, NFYB, ARID5B, BAGE2, SCML1, ARC, ZNF217, SLC2A4RG, E4F1, ZKSCAN1, MTA1, MEFV, GTF3A, HES4, SUPT20H, SAP18, PRDM8, HES5, EYA1, ZNF174, TBX20, HOXA5,
TRIP6, VEZF1, TAF1, TNRC18, CBX2, FEM1A, TRIM25, ZNF277, IRF4, ONECUT2, HLX, NR1H3, FOXP4, TULP4, SALL1, LHX5, ZNF275, STAT3, NR5A1, ZNF92, ZNF433, ZNF71, LHX2, ZFPM1, EHF,
STAT6, ZFP36, ZNF182, MORF4, ZBTB47, ZNF101, SPIC, FOXL2, SAP30, KLHL28, KEAP1, DEAF1, FHL1, ZNF584, ZSCAN10, JUNB, TRIM10, NFATC1, TTLL5, HNF4A, MLXIPL, MED1, ZNF559, ZNF362, EYA4,
KLF7, HLF, RNF8, RYBP, KLHL5, ZBTB18, PPP1R13L, ZNF519, FHL2, TFAP2D, BMAL2, ETV4, HSF4, HEYL, ZNF692, AHR, ASCL3, MAFB, BAZ2B, HOXC12, HEY2, TAF1C, GZF1, SMARCAL1, ZNF672,
NFATC3, BTBD3, HOXD11, BHLHE41, BLZF1, KAT2B, SMAD4, MYOD1, GABPA, ID3, KBTBD7, ZNF354C, ZNF28, NEUROG2, ZNF135, NR6A1, BRD9, ZFP82, GLI1, HOXA2, STAT5A, ARIH2, MXD1, DCP1A, ZNF611,
HOXD12, KLHL6, ZKSCAN3, ZNF134, NR2E1, FOXI1, PTF1A, ESR2, E2F3, POU4F1, FHL5, ZNF691, MNT, MANSC1, MZF1, CEBPB, IRX2, CAPN15, UHRF2, GATA4, RBL1, TFAP4, KLF11, ZNF524, ZNF555,
RLIM, C19orf25, SIX1, CREBL2, SP100, SSX7, UBP1, ZNF681, GTF2H1, TFAP2A, MYRF, RARA, KLHL1, TRIM52, HOXB13, TULP1, ZBTB22, TSC22D2, HOXC10, BCL11A, BRD1, KCNIP3, KLF4, TRIM58, TBC1D10B,
CREB3L3, FUBP3, ZNF581, NCOA1, ZNF658, SHOX, HOXC11, NCOA4, MLLT10, ZBTB7A, ZNF221, BACH1, ZNF606, RUNX1, SND1, ZNF25, ZNF516, CUX2, RNF113B, TRIM69, MSX1, POU6F2, OLIG2, FOXD4, EVX2,
ZNF552, ZNF706, SIN3B, CBX8, MED14, ID1, NKX2-1, STON1, BATF3, CORO1A, ZNF215, BTAF1, SSX5, KIAA0040, AMOT, ZNF696, ZEB1, ZNF154, ZNRF1, HOXD3, ESR1, FOXJ2, LIMA1, SOX9, TP53BP2,
PAX4, CBX6, ZNF417, ETV1, TBX18, PER3, SOX18, DACH1, PITX1, CRX, ZNF264, ISL1, TBL1Y, TLX3, PRDM12, TAF6, VPS72, ASH1L, SNAPC4, TCF21, TRIM22, IKZF4, HMGN2, NCALD, ARID5A,
ZNF91, ZNF548, EZH1, TRIM17, ATF2, TRIM5, TCERG1, ZFHX4, ELF3, HNF4G, KLHL8, NR4A2, ETV7, SIAH2, LHX1, ZNF440, TCEAL9, ETS2, KAT2A, PAWR, ZNF875, DPF2, ZNF668, ZSCAN20, ST18,
ACVR2A, ZSCAN12, ZNF726, RFX1, ZNF14, JADE2, ZHX2, PSMC2, PAX6, MEOX2, ZNF41, ZNF143, NR2F2, L3MBTL1, HPCAL1, EN1, ZXDA, ZNF107, ZSCAN29, KCNIP2, ZNF207, PBX4, MESP2, TRMT1, EOMES,
ESRRA, ZNF200, LHX6, KMT2C, FOXP3, ZNF449, GATA2, LTN1, NRF1, NKX3-2, HSF2BP, MAX, TRIM39, BRDT, MYCBP, HESX1, RNF10, HOXA4, ZNF318, GTF2H3, MIER1, TAL2, ZMYM4, STAT4, ZHX1,
MLXIP, YBX1, SART3, ELF1, NEUROG3, FOXO4, FOXC1, VAX2, NFIB, RAX, GTF2H2, TAF2, KMT2D, NACC2, BRF1, NR2E3, ZNF532, ZMYND8, ZSCAN16, ZNF57, IRX1, THRAP3, PRDM15, ZNF211, RUFY3,
HMG20A, SCRT1, ISX, UBR4, ZSCAN9, ZFP62, PSMC5, AFF2, ZSCAN32, ZNF222, CAPNS2, LMX1B, MTA2, TULP3, RRN3, ZNF398, EGR1, ZNF711, HDAC4, TRIM47, ZNF407, DBP, SSX4B, FOSB, ZNF582,
ZNF593, CDK7, NFKB1, RCOR1, PRDM9, TAF7, ZNF569, ZNF446, MYCL, ZFP64, ZNF431, SAMD4B, IRF9, MED27, POU2F2, NKX2-3, ZNF558, SCAND1, ZNF33A, ZNF599, TRIM56, STAT1, SCMH1, LITAF, IRF2,
PRDM11, PDLIM5, ZNF436, ZFAND5, ZNF106, ELK4, NFIX, RARB, ZNF416, ISL2, SIM2, PBX3, RASSF7, ZNF208, TICRR, SMAD7, SSX3, RCOR2, ZBTB32, ZNF180, BATF, NR2C1, ZNF276, ESX1, RUNX3,
MAZ, ZNF2, GSX1, LMO2, TAF13, ZNF571, ATG4B, TAL1, ESRRB, GRHL1, REST, ZNF267, CREBBP, HDAC8, ZNF251, CBX7, ZNF12, ZNF665, MAFG, RREB1, FOXA1, PSIP1, HOXD9, KLF8, MED26,
ZNF615, ZFP69B, ZNF497, HIVEP3, ZNF335, CHD1, ZNF382, ELF5, NR4A1, ZBTB25, ATOH8, SOX21, ZPR1, RERE, YAF2, ZNF414, LHX3, PKNOX1, EBF2, WIZ, MYC, TRIM16, MAMLD1, BAZ1B, ZDHHC17,
ZIC4, MTF1, PER2, CNOT8, GTF2F1, IKZF3, NFKBIA, ZNF534, RNF113A, SSX8P, ZNF669, SSX6P, PBX1, ZNF641, FOXJ3, JMJD4, HMX2, MEF2C, TRIM13, USF1, ZNF195, MITF, TAF9, ETV2, TEAD2,
ZNF337, HMGB1, TRIP11, NHLH1, HHEX, SOX2, SIX2, NKX3-1, ZNF229, KDM3A, TBR1, DYNC2I1, ZNF132, TADA2A, FOSL2, HES2, CDR2, ZNF85, POU6F1, TRPS1, MEIS1, ZNF177, ERCC3, KLHL3, PAX9,
TAF3, ADNP, ATF7IP, CBX3, ZNF20, KRABD3, DLX1, PRDM1, FOXF2, ZNF384, FOXP2, ZNF100, POU5F1, RNF144A, ZNF610, HOXA7, TSC22D1, TEAD3, KAT6B, ZIC1, NR1D1, SIX5, GTF2I, MNX1, MSX2,
ZNF800, DLX6, TSC22D4, IRF7, SOX12, ZNF483, PITX3, SIX6, RNF115, CSRP2, ERF, ZNF7, SUV39H1, ZNF397, HOXC8, ZBTB39, GBX2, RFX4, ZNF583, GFI1B, MIER3, SETD1A, LIN28A, ZNF296, BORCS8-MEF2B,
TMEM259, NKX2-5, TEF, VGLL1, ZNF585B, KLF9, ZNF768, HMX3, ALYREF, CEBPA, ERGIC2, ZNF585A, PMF1, TFDP2, KDM4A, PIAS2, NR0B1, BHLHE40, ZNF141, POU1F1, E2F6, HOPX, ZNF235, ATF6B, SNW1,
AKAP17A, HDAC2, FOXE1, ATF1, MSRB2, ZNF655, DMRT1, ZNF502, OPTN, ZNF576, ZNF568, ZNF784, ZNF823, PRDM7, MLLT3, LMX1A, WDR45B, MLLT1, ERG, ZNF430, NAB1, ATOH1, HOXB2, FOS, ZNF629,
ZNF621, LARP1, NKRF, PHF11, ZNF467, HR, ZNF202, ZNF175, RNF14, RELA, ETV3, ZNF75A, HAND2, SNAI1, AL928654.7, RGCC, PKNOX2, SUPT5H, NCOR2, EBF1, MYBL2, BMAL1, NSD2, GATA3, ZNHIT6,
HES6, TCF20, CREBZF, SLC33A2, CEBPD, ZSCAN2, ZNF510, NEUROD2, FOXM1, TAF4, HLTF, ALX1, RUNX1T1, AFF1, OTP, ZFY, OSR2, ZNF540, ONECUT1, PLAGL1, BCL6B, TFDP3, MICALL1, YY1, ZNF236,
YEATS4, COPS5, ZNF764, SETBP1, NEUROD6, OLIG1, ZNF573, ZNF443, ZMYM6, AFDN, REPIN1, GTF3C4, ZNF319, NFAT5, TP53, MEF2A, IER2, POU2F1, HMGA1, NFATC2, SMARCA2, BTF3, RCVRN, EVX1, ZSCAN31,
ZNF8, ZSCAN21, PML, TBX4, LZTR1, LHX4, CFAP20, MYBBP1A, ZNF703, NFKBIL1, IRX3, NPAS2, SP7, ZNF232, KLF1, TOX3, ZNF185, TRIM50, ZNF37A, TBX1, TCF12, ZNF160, HOXB7, BARX2, KLF10,
SF1, SATB1, PPARD, PIAS4, ZNF496, ZNF16, BRD2, SMARCC2, STAT2, ZBTB20, NHLH2, NR4A3, HPCA, SSRP1, ATF4, MYNN, HMG20B, NPAS3, KDM5C, PHTF1, ZNF184, RHOXF1, MLLT6, TFEC, ZBTB35,
TFEB, ZNF664, ZNF45, TRIM9, BRD7, CEBPZ, HAND1, MED16, KDM4C, RNF24, CBFA2T2, HNF1B, PCGF3, ZNF613, ZNF169, PAX3, CDK8, ARNT, TBX21, DMRT3, KLHL26, BRPF1, FOXN2, BPTF, NFKBIE,
ZNF157, NFIL3, BACH2, PRDM6, GTF2A2, ZFP37, EZH2, ZFP30, TFE3, ZNF396, LMO7, JDP2, CELF3, SIX4, GLI3, ZNF493, KRABD4, OLIG3, SNAPC2, ZNF786, NFE2, ZNF383, KLF5, ZNF322, ZNF281,
ZNF343, ZNF140, ZBTB21, PAX5, HMGB3, FOXG1, ZBTB14, ZNF460, SERTAD1, CSRP1, OSR1, ZBTB44, PHOX2A, PCGF2, CHD2, TP53I13, PBX2, ENC1, RFX3, TULP2, PHRF1, HOXA10, ZBTB48, PHOX2B, POU2AF1,
MYF6, MEOX1, KLF6, ATF5, CDX1, FOXB1, RORB, ZNF287, TAF15, ZNF549, SREBF2, ZNF138, TMEM260, ELF4, ZNF282, ARID3A, TRIM34, BRD3, RUNX2, EYA3, RNF41, NCOR1, TRIM15, SOX17, ZBTB17,
INTS4, SMARCC1, ALX3, ZBTB33, CIZ1, CIC, ZFP1, ZNF521, NKX6-1, SOX3, ZNF561, ZNF90, PHC1, FOXN3, TAF5L, ZNF554, USE1, TRIP10, ZNF627, ARHGAP35, ZNF596, ARNT2, HES1, SSX2B, ZNF239,
ZNF408, AFF4, SNAPC3, ZNF639, EYA2, ASCL1, ZNF268, EMX2, MGA, C22orf31, ZNF420, KLF17, ZNF224, TWIST1, ZNF341, PDX1, MAFF, PURA, IRX4, PGR, HOXD10, NKX2-8, ZFAT, BRD4, ZNF652,
TFCP2, KMT5B, HSFY2, MED21, ZNF76, SP4, CDR2L, ZNF124, CREB3L4, UHRF1, E2F4, ZNF358, GREB1, KCNIP4, ZNF765, TBX15, RNF141, TBP, ID2, ZNF444, HOXB6, ZNF81, ZNF74, RNF112, FEV,
FOXO3, ZNF77, MNAT1, RBAK, ZNF503, ZNF688, JUN, DPF1, TRIM40, NR2F6, MBD2, KLHL12, MECOM, POU2F3, SPDEF, AC005522.1, BARX1, NCOA6, ZBTB40, AIRE, ZNF80, ZNF10, KLF14, NCOA2, HOXA9,
CDK5, ZBTB24, ZNF701, MLX, ZNF778, ZNF770, ZNF248, NR5A2, SP1, GSC, TRIM27, THRB, DRAP1, MNDA

Signature: Messina_04_1962genes_TranscriptionFactors
transcription factors : A compilation of human transcription factors These listings are being continually revised and refined.  Please see http://hg.wustl.edu for updates
